common variable immunodeficiency 11
Homo sapiens, Alliance of Genome Resources disease annotations

A common variable immunodeficiency that has material basis in homozygous mutation in the IL21 gene on chromosome 4q27.

Identifier: DOID:0081153
Synonyms: CVID11; IMMUNODEFICIENCY, COMMON VARIABLE, 11
Parent terms: is a autosomal recessive disease; is a common variable immunodeficiency
Evidence codes: IAGP association of genotype and phenotype

Associated genes (1):
- IL21 (interleukin 21): implicated, IAGP
